Organism: Xenopus tropicalis
Source: Gene Ontology annotations
Aspect: biological process
Evidence codes: IBA biological aspect of ancestor

Genes annotated directly (2):
- insyn2a (inhibitory synaptic factor 2A): involved in, IBA
- insyn1 (inhibitory synaptic factor 1): involved in, IBA

GO term: inhibitory postsynaptic potential
A process that causes a temporary decrease in postsynaptic membrane potential due to the flow of negatively charged ions into the postsynaptic cell. The flow of ions that causes an IPSP is an inhibitory postsynaptic current (IPSC) and makes it more difficult for the neuron to fire an action potential.
Identifier: GO:0060080
Synonyms: regulation of inhibitory post-synaptic membrane potential
Parent terms: is a regulation of postsynaptic membrane potential; part of chemical synaptic transmission, postsynaptic
